mRNA transcription
Rattus norvegicus, Gene Ontology annotations

The cellular synthesis of messenger RNA (mRNA) from a DNA template.

Identifier: GO:0009299
Synonyms: cellular mRNA transcription
Parent terms: is a DNA-templated transcription; is a mRNA metabolic process
Child terms with annotated genes: mRNA transcription by RNA polymerase II (45)
Aspect: biological process
Evidence codes: IEA electronic annotation; ISO sequence orthology; ISS sequence or structural similarity

Genes annotated directly (5):
- Tp53 (tumor protein p53): involved in, ISO
- Irf3 (interferon regulatory factor 3): involved in, ISO
- Ereg (epiregulin): involved in, ISS; IEA; ISO
- Ddx5 (DEAD-box helicase 5): involved in, IEA; ISO
- Hipk3 (homeodomain interacting protein kinase 3): involved in, ISO

Further genes annotated to more specific terms (45):
- Anxa2 (annexin A2)
- Ap3b1 (adaptor related protein complex 3 subunit beta 1)
- Atf2 (activating transcription factor 2)
- Atf4 (activating transcription factor 4)
- C5ar1 (complement C5a receptor 1)
- Creb1 (cAMP responsive element binding protein 1)
- Enpp1 (ectonucleotide pyrophosphatase/phosphodiesterase 1)
- Flna (filamin A)
- Foxe3 (forkhead box E3)
- Hltf (helicase-like transcription factor)
- Med1 (mediator complex subunit 1)
- Ncbp1 (nuclear cap binding protein subunit 1)
- Ncbp2 (nuclear cap binding protein subunit 2)
- Ncoa1 (nuclear receptor coactivator 1)
- Nfkbiz (NFKB inhibitor zeta)
- Nr1h3 (nuclear receptor subfamily 1, group H, member 3)
- Polr2a (RNA polymerase II subunit A)
- Pparg (peroxisome proliferator-activated receptor gamma)
- Rara (retinoic acid receptor, alpha)
- Rxra (retinoid X receptor alpha)
- S100a10 (S100 calcium binding protein A10)
- Sp1 (Sp1 transcription factor)
- Srebf1 (sterol regulatory element binding transcription factor 1)
- Stat3 (signal transducer and activator of transcription 3)
- Taf1 (TATA-box binding protein associated factor 1)
- Taf10 (TATA-box binding protein associated factor 10)
- Taf11 (TATA-box binding protein associated factor 11)
- Taf12 (TATA-box binding protein associated factor 12)
- Taf13 (TATA-box binding protein associated factor 13)
- Taf2 (TATA-box binding protein associated factor 2)
- Taf3 (TATA-box binding protein associated factor 3)
- Taf4 (TATA-box binding protein associated factor 4)
- Taf4b (TATA-box binding protein associated factor 4b)
- Taf5 (TATA-box binding protein associated factor 5)
- Taf6 (TATA-box binding protein associated factor 6)
- Taf7 (TATA-box binding protein associated factor 7)
- Taf8 (TATA-box binding protein associated factor 8)
- Taf9 (TATA-box binding protein associated factor 9)
- Tbp (TATA box binding protein)
- Tfcp2 (transcription factor CP2)
- Thra (thyroid hormone receptor alpha)
- Thrb (thyroid hormone receptor beta)
- Vdr (vitamin D receptor)
- Zbtb1 (zinc finger and BTB domain containing 1)
- Zic3 (Zic family zinc finger 3)
